Organism: Homo sapiens
Source: Gene Ontology annotations
Aspect: cellular component
Evidence codes: IDA direct assay

Genes annotated directly (2):
- EIF1AX (eukaryotic translation initiation factor 1A X-linked): part of, IDA PMID:9732867
- EIF1 (eukaryotic translation initiation factor 1): part of, IDA PMID:9732867

GO term: multi-eIF complex
A multifactor complex composed of multiple translation initiation factors and the initiatior tRNAiMet, which is ready to bind to the small (40S) ribosome to form the 43S preinitiation complex. In S. cerevisiae, this complex is composed of eIF1, eIF2, eIF3, and eIF5.
Identifier: GO:0043614
Synonyms: multifactor translation initiation factor (eIF) complex
Parent terms: is a ribonucleoprotein complex; part of cytoplasm
